Premature Chromatid Separation Trait
Homo sapiens, Harmonizome dataset DisGeNET Gene-Disease Associations

Link: https://www.disgenet.org/browser/0/1/0/C1864389
Set type: disease
Association: gene-disease associations curated from genetic association studies
Measurement: genetic association by data aggregation from genome-wide association and other genetic association studies

Genes (16):
- BUB1B (BUB1 mitotic checkpoint serine/threonine kinase B)
- CD40LG (CD40 ligand)
- CDC20 (cell division cycle 20)
- CHI3L1 (chitinase 3 like 1)
- CNTN3 (contactin 3)
- CSF2 (colony stimulating factor 2)
- ENO1 (enolase 1)
- GCLC (glutamate-cysteine ligase catalytic subunit)
- GFAP (glial fibrillary acidic protein)
- HCFC1 (host cell factor C1)
- HTR1A (5-hydroxytryptamine receptor 1A)
- LAMC2 (laminin subunit gamma 2)
- PAK6 (p21 (RAC1) activated kinase 6)
- SMS (spermine synthase)
- UGCG (UDP-glucose ceramide glucosyltransferase)
- ZBP1 (Z-DNA binding protein 1)
